# Paget Disease

Organism: Homo sapiens
Source: Enrichr library DisGeNET
Set type: genes associated with a disease
Resource: https://www.disgenet.org

Genes (36):
- ATF7 (activating transcription factor 7)
- BCL2 (BCL2 apoptosis regulator)
- BEST1 (bestrophin 1)
- BGLAP (bone gamma-carboxyglutamate protein)
- BRCA2 (BRCA2 DNA repair associated)
- CASR (calcium sensing receptor)
- CEBPB (CCAAT enhancer binding protein beta)
- CSF2 (colony stimulating factor 2)
- DCTN4 (dynactin subunit 4)
- DKK1 (dickkopf Wnt signaling pathway inhibitor 1)
- DMD (dystrophin)
- ERBB2 (erb-b2 receptor tyrosine kinase 2)
- ESR1 (estrogen receptor 1)
- FOS (Fos proto-oncogene, AP-1 transcription factor subunit)
- GJA1 (gap junction protein alpha 1)
- GTF2H1 (general transcription factor IIH subunit 1)
- IL3 (interleukin 3)
- IL6 (interleukin 6)
- KHDRBS1 (KH RNA binding domain containing, signal transduction associated 1)
- NEU1 (neuraminidase 1)
- NEURL1 (neuralized E3 ubiquitin protein ligase 1)
- NFKB1 (nuclear factor kappa B subunit 1)
- NUP62 (nucleoporin 62)
- PDB1
- PTH (parathyroid hormone)
- RIN3 (Ras and Rab interactor 3)
- SQSTM1 (sequestosome 1)
- TAF12 (TATA-box binding protein associated factor 12)
- TAF2 (TATA-box binding protein associated factor 2)
- TNFRSF11A (TNF receptor superfamily member 11a)
- TNFRSF11B (TNF receptor superfamily member 11b)
- TNFSF11 (TNF superfamily member 11)
- TP53 (tumor protein p53)
- TRIP6 (thyroid hormone receptor interactor 6)
- VCP (valosin containing protein)
- VDR (vitamin D receptor)
